Cerebral degeneration
Homo sapiens, Human Phenotype Ontology gene annotations

Identifier: HP:0007313
Synonyms: Neuroaxonal degeneration in the brain
Parent terms: is a Atrophy/Degeneration affecting the cerebrum

Genes with this phenotype in their diseases (2):
- GLB1 (galactosidase beta 1): GM1 gangliosidosis type 1 (OMIM:230500)
- PANK2 (pantothenate kinase 2): pantothenate kinase-associated neurodegeneration (OMIM:234200)
